GO term: ATP citrate synthase activity
Species: Drosophila melanogaster
Database: Gene Ontology annotations
Description: Catalysis of the reaction: acetyl-CoA + ADP + H+ + oxaloacetate + phosphate = ATP + citrate + CoA.
Identifier: GO:0003878
Synonyms: ATP-citrate (pro-S)-lyase activity
Parent terms: is a acyltransferase activity, acyl groups converted into alkyl on transfer
Aspect: molecular function
Evidence codes: IBA biological aspect of ancestor; IEA electronic annotation; ISS sequence or structural similarity

Genes annotated directly (1):
- ATPCL (ATP citrate lyase): enables, IEA; ISS; IBA
